Gene set: TEK human kinase ARCHS4 coexpression
Species: Homo sapiens
Database: Enrichr library ARCHS4 Kinases Coexp
Set type: genes whose expression correlates most with the named gene across public RNA-seq samples
Resource: http://amp.pharm.mssm.edu/archs4

Genes (299):
A2M, ABCA3, ABCA8, ABI3BP, ABLIM3, AC255361.1, ACVRL1, ADAM10, ADAM15, ADAMTS1, ADAMTS7, ADCY4, ADGRA2, ADGRF5, ADGRL2, ADGRL4, ADH1B, AFAP1L1, AGER, APLN, APLNR, APOLD1, APP, AQP1, ARAP3,
ARHGAP29, ARHGAP31, ARHGEF12, ARHGEF15, ARHGEF17, BCAR1, BCL6B, BGN, BMP6, BMPR2, BMX, C1QTNF5, CALCRL, CALHM5, CASKIN2, CAV1, CAV2, CAVIN1, CCN2, CD93, CDC42BPB, CDH13, CGNL1, CILP, CLDN5,
CLEC14A, CLIC4, CLIC5, COL15A1, COL18A1, COL4A1, COL4A2, COL5A1, COL5A2, CRIM1, CTNNA1, CTNND1, CYBRD1, DCHS1, DIPK2B, DLC1, DLL4, DOCK1, DOCK4, DOCK6, DOCK9, ECE1, ECSCR, EDN1, EFEMP1,
EFNB2, EGFL7, EHD2, EHD4, EIF4BP2, ELK3, EMCN, ENG, ENPP1, EOGT, EPAS1, EPB41L2, EPHB4, ESAM, ESM1, EXOC3L1, F2R, F2RL2, F8, FAM43A, FAT4, FBLIM1, FBN1, FCN3, FERMT2,
FGD5, FILIP1L, FLI1, FLT1, FLT4, FMO2, FOXF1, FSTL1, FZD4, GALNT1, GASK1B, GDPD5, GHRHR, GIMAP8, GJA4, GJA5, GLCE, GNA14, GNG11, GPIHBP1, GRK5, HECW2, HEG1, HHIP, HSPA12B,
HSPG2, HTR1B, HTRA3, HYAL2, IGFBP5, IGFBP7, IL33, IL6ST, ITGA1, ITGA5, ITGA9, ITGAV, ITGB1, ITM2A, JAM3, JCAD, KANK2, KANK3, KCTD12, KDR, KIF13A, KIF1C, LAMA2, LAMA4, LAMB1,
LAMB2, LAMC1, LAPTM4A, LDB2, LIFR, LIPJ, LOXL2, LPL, LRRC32, LRRC8A, LTBP1, LTBP2, LUZP1, LYVE1, MAP4, MCAM, MECOM, MFAP4, MFGE8, MMP2, MMP28, MMRN1, MMRN2, MTUS1, MYCT1,
MYH10, MYH9, MYL9, MYO1C, NDST1, NFE2L1, NHERF2, NID1, NID2, NOS3, NOTCH4, NPR1, NRP1, NRP2, NTN4, PALM2AKAP2, PALMD, PARVA, PCDH1, PCDH12, PDGFB, PEAR1, PECAM1, PGF, PHLDB1,
PIK3C2B, PLEKHG5, PLSCR4, PLVAP, PLXND1, PODXL, PPFIBP1, PRCP, PREX2, PROCR, PRX, PTPN14, PTPN21, PTPRB, PTPRG, PTPRM, PXDN, RAI14, RALB, RAMP2, RAMP3, RAPGEF3, RAPGEF5, RASIP1, RASSF8,
RBMS2, RBPMS, RECK, RGS3, RHOB, RHOJ, ROBO4, RP1-99E18.2, RP11-182I10.2, RP11-673E1.3, RP11-674I16.1, RPS6KA2, RSL24D1P11, SASH1, SCARF1, SELE, SELENON, SEMA3F, SEMA3G, SEPTIN10, SERPINE1, SERPINH1, SFTPA1, SFTPA2, SFTPC,
SFTPD, SH2B3, SH3D19, SHANK3, SHC1, SHE, SHROOM4, SLC29A1, SLCO2A1, SMTN, SNTB2, SORBS1, SOX17, SOX18, SOX7, SPARC, SPTBN1, SRPX, SULT1C4, SYNPO, TACC1, TANC1, TAOK2, TEAD2, TFPI,
TGFBR2, TGM2, THBD, THBS1, THSD1, TIE1, TJP1, TM4SF18, TMEM100, TMEM255B, TNFRSF10D, TNS1, TNS2, TNXB, TPM4, TSPAN18, TSPAN9, VASH1, VCL, VWF, VWFP1, WWC2, WWTR1, YES1
